GO term: spectrin
Species: Xenopus tropicalis
Database: Gene Ontology annotations
Description: Membrane associated dimeric protein (240 and 220 kDa) of erythrocytes. Forms a complex with ankyrin, actin and probably other components of the membrane cytoskeleton, so that there is a mesh of proteins underlying the plasma membrane, potentially restricting the lateral mobility of integral proteins.
Identifier: GO:0008091
Parent terms: is a protein-containing complex; part of cortical actin cytoskeleton
Aspect: cellular component
Evidence codes: IEA electronic annotation

Genes annotated directly: part of, IEA (4):
sptb sptbn1 sptbn2 sptbn4
